ionic stress resistance: increased (lithium salt)
Saccharomyces cerevisiae S288C, Saccharomyces Genome Database phenotype annotations

Parent terms: is a ionic stress resistance: increased

Genes whose perturbation gives this phenotype (1):
- SIS2 (phosphopantothenoylcysteine decarboxylase complex subunit SIS2): overexpression, classical genetics PMID:7565698
